Organism: Macaca mulatta
Source: Gene Ontology annotations
Aspect: biological process
Evidence codes: IEA electronic annotation

Genes annotated directly: involved in, IEA (15):
- DAB2 (DAB adaptor protein 2)
- FOXH1 (forkhead box H1)
- FOXP1 (forkhead box P1)
- HEYL (hes related family bHLH transcription factor with YRPW motif like)
- NCOR1 (nuclear receptor corepressor 1)
- NCOR2 (nuclear receptor corepressor 2)
- NODAL (nodal growth differentiation factor)
- PHB1 (prohibitin 1)
- PIAS2 (protein inhibitor of activated STAT 2)
- SFRP1 (secreted frizzled related protein 1)
- SIRT1 (sirtuin 1)
- SMARCA4 (SWI/SNF related, matrix associated, actin dependent regulator of chromatin, subfamily a, member 4)
- TCF21 (transcription factor 21)
- TCF7L2 (transcription factor 7 like 2)
- ZBTB7A (zinc finger and BTB domain containing 7A)

GO term: negative regulation of androgen receptor signaling pathway
Any process that decreases the rate, frequency, or extent of the androgen receptor signaling pathway.
Identifier: GO:0060766
Synonyms: negative regulation of androgen receptor signalling pathway
Parent terms: is a negative regulation of intracellular steroid hormone receptor signaling pathway; is a regulation of androgen receptor signaling pathway
Regulates: negatively regulates androgen receptor signaling pathway
